positive regulation of protein polymerization
Danio rerio, Gene Ontology annotations

Any process that activates or increases the frequency, rate or extent of the process of creating protein polymers.

Identifier: GO:0032273
Synonyms: up regulation of protein polymerization; up-regulation of protein polymerization; upregulation of protein polymerization
Parent terms: is a positive regulation of protein-containing complex assembly; is a regulation of protein polymerization
Regulates: positively regulates protein polymerization
Child terms with annotated genes: positive regulation of actin filament polymerization (11); positive regulation of microtubule polymerization (3); positive regulation of free ubiquitin chain polymerization (2)
Aspect: biological process
Evidence codes: IBA biological aspect of ancestor

Genes annotated directly (2):
- tppp2 (tubulin polymerization-promoting protein family member 2): involved in, IBA
- tppp3 (tubulin polymerization-promoting protein family member 3): involved in, IBA

Further genes annotated to more specific terms (16):
- baiap2l1b (BAR/IMD domain containing adaptor protein 2 like 1b)
- clip1a (CAP-GLY domain containing linker protein 1a)
- ambra1b (autophagy and beclin 1 regulator 1b)
- baiap2l1a (BAR/IMD domain containing adaptor protein 2 like 1a)
- vaspb (vasodilator stimulated phosphoprotein b)
- baiap2a (BAR/IMD domain containing adaptor protein 2a)
- cdc42ep1b (CDC42 effector protein 1b)
- evla (Enah/Vasp-like a)
- slain2 (SLAIN family member 2)
- cdc42ep4b (CDC42 effector protein 4b)
- ambra1a (autophagy and beclin 1 regulator 1a)
- cdc42ep5 (CDC42 effector protein 5)
- cracd (capping protein inhibiting regulator of actin dynamics)
- nck1b (NCK adaptor protein 1b)
- baiap2l2b (BAR/IMD domain containing adaptor protein 2 like 2b)
- zgc:66447 (zgc:66447)
